VCPIP1 (Homo sapiens): relations recorded in curated interaction databases

VCPIP1 interacts with ABCC12 (IntAct/BioGRID) [PMID 19615732]; ACTB (BioGRID) [PMID 34079125]; ANAPC5 (BioGRID) [PMID 33961781]; AP2B1 (BioGRID) [PMID 34079125]; AP5B1 (BioGRID) [PMID 33961781]; ARL4D (BioGRID) [PMID 33961781]; ASPSCR1 (BioGRID) [PMID 18775313]; ATP13A1 (IntAct/BioGRID) [PMID 28514442, 33961781]; BICD1 (BioGRID) [PMID 28718761]; BTRC (BioGRID) [PMID 25900982]; CAMK2B (BioGRID) [PMID 33961781]; CDC20B (IntAct/BioGRID) [PMID 28514442]; CDH1 (BioGRID) [PMID 25468996]; CENPJ (IntAct/BioGRID) [PMID 26638075]; CIAO2A (BioGRID) [PMID 33961781]; CLTCL1 (BioGRID) [PMID 33961781]; CNKSR3 (IntAct/BioGRID) [PMID 28514442, 33961781]; CNPY3 (BioGRID) [PMID 36966971]; CTNNB1 (BioGRID) [PMID 34079125]; D2HGDH (BioGRID) [PMID 33961781]; DCTN3 (BioGRID) [PMID 33961781]; DDX11 (BioGRID) [PMID 33961781]; DGKG (BioGRID) [PMID 33961781]; DHFR (BioGRID) [PMID 33961781]; DND1 (IntAct/BioGRID) [PMID 26186194, 28514442, 33961781].
VCPIP1 interacts with DSCC1 (BioGRID) [PMID 33961781]; DYNC2H1 (BioGRID) [PMID 33961781]; EDC3 (BioGRID) [PMID 29395067]; EDEM3 (BioGRID) [PMID 28366632]; EEF1AKMT3 (BioGRID) [PMID 33961781]; EFTUD2 (BioGRID) [PMID 28515276]; EID3 (BioGRID) [PMID 33961781]; F12 (BioGRID) [PMID 33961781]; FAF1 (IntAct/BioGRID) [PMID 18775313]; FAF2 (IntAct/BioGRID) [PMID 18775313, 19615732]; FANCA (BioGRID) [PMID 33961781]; FBXO7 (BioGRID) [PMID 33961781]; FCHSD2 (IntAct/BioGRID) [PMID 18654987]; FIGNL1 (IntAct/BioGRID) [PMID 28514442, 33961781]; GAN (IntAct/BioGRID) [PMID 28514442, 33961781]; GBF1 (BioGRID) [PMID 31519766]; GGH (BioGRID) [PMID 33961781]; GSK3A (IntAct/BioGRID) [PMID 30824926, 36779422]; GSK3B (BioGRID) [PMID 36779422]; GSTM3 (BioGRID) [PMID 33961781]; H4C1 (BioGRID) [PMID 30804502]; H4C11 (BioGRID) [PMID 30804502]; H4C12 (BioGRID) [PMID 30804502]; H4C13 (BioGRID) [PMID 30804502]; H4C14 (BioGRID) [PMID 30804502].
VCPIP1 interacts with H4C15 (BioGRID) [PMID 30804502]; H4C16 (BioGRID) [PMID 30804502]; H4C2 (BioGRID) [PMID 30804502]; H4C3 (BioGRID) [PMID 30804502]; H4C4 (BioGRID) [PMID 30804502]; H4C5 (BioGRID) [PMID 30804502]; H4C6 (BioGRID) [PMID 30804502]; H4C8 (BioGRID) [PMID 30804502]; H4C9 (BioGRID) [PMID 30804502]; HDAC1 (BioGRID) [PMID 34709266]; HSPA6 (BioGRID) [PMID 35831314]; HUNK (IntAct) [PMID 35914814]; HUWE1 (IntAct/BioGRID) [PMID 19615732]; INSRR (BioGRID) [PMID 33961781]; JMJD4 (BioGRID) [PMID 33961781]; KCTD14 (BioGRID) [PMID 33961781]; KDM1A (BioGRID) [PMID 34709266]; KDM5C (BioGRID) [PMID 33961781]; KIF20B (IntAct/BioGRID) [PMID 26496610]; KRT37 (BioGRID) [PMID 33961781]; KRT38 (BioGRID) [PMID 33961781]; LARP7 (BioGRID) [PMID 22863883]; LGALS3BP (IntAct/BioGRID) [PMID 26496610]; LMBR1L (BioGRID) [PMID 31073040]; LRCH3 (IntAct/BioGRID) [PMID 28514442, 33961781].
VCPIP1 interacts with MAF1 (IntAct/BioGRID) [PMID 26186194, 28514442, 33961781]; MAT2A (BioGRID) [PMID 35729157]; MCL1 (BioGRID) [PMID 33961781]; MDM2 (BioGRID) [PMID 29295817]; MED23 (IntAct/BioGRID) [PMID 25281560]; MFN2 (BioGRID) [PMID 32877691]; MOV10 (BioGRID) [PMID 22658674]; N4BP2L2 (BioGRID) [PMID 33961781]; NAA40 (BioGRID) [PMID 33916271]; NFKBIB (BioGRID) [PMID 33961781]; NIN (BioGRID) [PMID 28718761]; NINL (BioGRID) [PMID 28718761]; NPAS1 (BioGRID) [PMID 33961781]; NPLOC4 (IntAct/BioGRID) [PMID 19615732, 26389662]; NPRL2 (BioGRID) [PMID 33961781]; NR0B2 (IntAct/BioGRID) [PMID 28514442]; NSFL1C (IntAct/BioGRID/HPRD) [PMID 12473691, 18775313, 19615732, 26389662]; NT5C (BioGRID) [PMID 33961781]; NTRK1 (BioGRID) [PMID 25921289]; NXF1 (BioGRID) [PMID 22658674]; OLFM2 (IntAct/BioGRID) [PMID 28514442, 33961781]; PEX11A (BioGRID) [PMID 33961781]; PFN1 (BioGRID) [PMID 34079125]; PHLPP1 (BioGRID) [PMID 33397691]; PLAAT5 (IntAct/BioGRID) [PMID 26186194, 28514442, 33961781].
VCPIP1 interacts with PLBD1 (BioGRID) [PMID 33961781]; PLD2 (BioGRID) [PMID 33961781]; PPARD (BioGRID) [PMID 33961781]; PRMT2 (IntAct/BioGRID) [PMID 26186194, 28514442, 33961781]; PSG11 (BioGRID) [PMID 33961781]; PTP4A3 (BioGRID) [PMID 28675297]; PXMP2 (BioGRID) [PMID 34079125]; RCOR1 (BioGRID) [PMID 34709266]; RFFL (BioGRID) [PMID 30659120]; RFXANK (BioGRID) [PMID 33961781]; RHBDD1 (BioGRID) [PMID 31177093]; RNF41 (BioGRID) [PMID 29560723, 33961781]; RNF43 (BioGRID) [PMID 34702444]; S100A2 (BioGRID) [PMID 33961781]; S100A4 (BioGRID) [PMID 33961781]; SFN (IntAct/BioGRID) [PMID 36931259]; SLFN11 (BioGRID) [PMID 33536335]; SMAD9 (BIND/IntAct/BioGRID) [PMID 15231748]; SNTG2 (BioGRID) [PMID 27404360]; SNX24 (BioGRID) [PMID 33961781]; SPG11 (IntAct/BioGRID) [PMID 33961781]; SPRTN (BioGRID) [PMID 22902628, 32649882]; SSX2IP (IntAct/BioGRID) [PMID 26638075]; STIL (IntAct/BioGRID) [PMID 26638075]; STX5 (BioGRID/HPRD) [PMID 12473691].
VCPIP1 interacts with SVIP (IntAct/BioGRID) [PMID 19615732]; TBCD (BioGRID) [PMID 33961781]; TRIM28 (BioGRID) [PMID 29955894]; TRIM37 (BioGRID) [PMID 32908313]; TRIM67 (BioGRID) [PMID 36215168]; TSEN15 (BioGRID) [PMID 33961781]; TTLL1 (IntAct/BioGRID) [PMID 26186194, 28514442]; TUBA1B (BioGRID) [PMID 33961781]; UBC (IntAct/BioGRID) [PMID 18775313, 23500464, 23827681, 29576527]; UBXN1 (IntAct/BioGRID) [PMID 18775313]; UBXN11 (BioGRID) [PMID 18775313]; UBXN2A (IntAct/BioGRID) [PMID 19615732, 26389662]; UBXN2B (IntAct/BioGRID) [PMID 19615732, 26389662]; UBXN6 (IntAct/BioGRID) [PMID 18775313, 33961781]; UBXN7 (BioGRID) [PMID 26389662]; UBXN8 (IntAct/BioGRID) [PMID 18775313]; UFD1 (IntAct/BioGRID) [PMID 19615732, 26389662]; USP32 (BioGRID) [PMID 33961781]; USP9Y (BioGRID) [PMID 33961781]; VAV2 (IntAct/BioGRID) [PMID 18654987]; VCP (IntAct/BioGRID/HPRD) [PMID 12473691, 18775313, 19615732, 21811234, 23500464, 24163436 and 5 more]; VIRMA (BioGRID) [PMID 29507755]; VPS16 (BioGRID) [PMID 33961781]; VPS33A (BioGRID) [PMID 33961781]; WAC (BioGRID) [PMID 21811234, 23500464].
VCPIP1 interacts with YTHDC1 (BioGRID) [PMID 34048709]; YWHAH (IntAct/BioGRID) [PMID 36931259]; ZEB1 (BioGRID) [PMID 29119051]; ZNF252P-AS1 (BioGRID) [PMID 33961781]; ZNF318 (BioGRID) [PMID 33961781]; ZSWIM7 (IntAct) [PMID 31665741].
VCPIP1 is in a complex with VCP (IntAct) [PMID 2173386, 14681455, 19818707, 24163436, 28819009, 36825201].